# LEUKOPENIA

Organism: Homo sapiens
Source: Enrichr library Jensen DISEASES Curated 2025
Set type: genes associated with a disease
Resource: http://diseases.jensenlab.org/

Genes (9):
CSF3R, ELANE, G6PC3, GFI1, HAX1, JAGN1, TCIRG1, VPS45, WAS
